# response to bile acid

Organism: Rattus norvegicus
Source: Gene Ontology annotations
Aspect: biological process
Evidence codes: IEA electronic annotation; ISO sequence orthology; ISS sequence or structural similarity

Any process that results in a change in state or activity of a cell or an organism (in terms of movement, secretion, enzyme production, gene expression, etc.) as a result of a bile acid stimulus.

Genes annotated directly (2):
- Alas1 (5'-aminolevulinate synthase 1): involved in, ISS; IEA; ISO
- Vdr (vitamin D receptor): involved in, ISO

Shown not to apply (1):
- Fgfr4 (fibroblast growth factor receptor 4): involved in, ISO

Further genes annotated to more specific terms (6):
- Abcb4 (ATP binding cassette subfamily B member 4)
- Dgkq (diacylglycerol kinase, theta)
- Gpbar1 (G protein-coupled bile acid receptor 1)
- Hamp (hepcidin antimicrobial peptide)
- Kcnmb1 (potassium calcium-activated channel subfamily M regulatory beta subunit 1)
- Nr1h4 (nuclear receptor subfamily 1, group H, member 4)

Identifier: GO:1903412
Parent terms: is a response to lipid; is a response to oxygen-containing compound
Child terms with annotated genes: cellular response to bile acid (6)
